Organism: Homo sapiens
Source: DisGeNET, all sources
Class: Disease or Syndrome

Score 0.3 or more (1):
- SLC5A2 (solute carrier family 5 member 2)

Score 0.1 to 0.3 (1):
RUSF1

Score below 0.1, mostly text-mined (9):
- ALB (albumin)
- HLA-B (major histocompatibility complex, class I, B)
- HLA-C (major histocompatibility complex, class I, C)
- TLX2 (T cell leukemia homeobox 2)
- IGF1 (insulin like growth factor 1)
- IGFBP1 (insulin like growth factor binding protein 1)
- SLC2A2 (solute carrier family 2 member 2)
- HNF1A (HNF1 homeobox A)
- SLC16A12 (solute carrier family 16 member 12)

Disease: Glycosuria, Renal
UMLS: C0017980
